SLC43A1
Homo sapiens, miEAA, NPInter mature

microRNAs (7):
hsa-miR-1253, hsa-miR-1827, hsa-miR-27b-3p, hsa-miR-298, hsa-miR-3173-3p, hsa-miR-650, hsa-miR-877-3p
